# GGGUGGA

Organism: Homo sapiens
Source: miEAA, miRBase Seed family mature

microRNAs (2):
hsa-miR-363-5p, hsa-miR-6745
